Organism: Homo sapiens
Source: GeneSigDB
Tissue: Leukemia
Study organism: Human
Platform: Custom cDNA Array
Source paper: PMID 15950496, Table3a1

Genes (19):
ATF2, BMP4, CAT, CHI3L2, DLX5, HAPLN1, HLA-B, IL6, MMP1, MMP13, MMP3, NFKB1, PPARG, PRKDC, RELA, SLC25A28, SMAD1, SMAD3, TNFAIP6

Signature: Leukemia_Gebauer05_19genes
Table 3a. Genes which are significantly regulated by stimulation with 1 ng/ml IL-1Beta in SW1353 cells (a) and PHCs in vitro; 312 investigated genes  IL-1beta significantly up-regulated 11 genes and significantly downregulated eight genes in SW1353 cells
